Organism: Mus musculus
Source: MSigDB 2026.2.Mm, Mammalian Phenotype Ontology

Members (24):
- Fgfr2 (fibroblast growth factor receptor 2)
- Hand2 (heart and neural crest derivatives expressed 2)
- Sinhcaf (SIN3-HDAC complex associated factor)
- Ift172 (intraflagellar transport 172)
- Dnah11 (dynein, axonemal, heavy chain 11)
- Cntrl (centriolin)
- Has2 (hyaluronan synthase 2)
- Sc5d (sterol-C5-desaturase)
- Cela2a (chymotrypsin-like elastase family, member 2A)
- Nek8 (NIMA (never in mitosis gene a)-related expressed kinase 8)
- Nipbl (NIPBL cohesin loading factor)
- Flna (filamin, alpha)
- Mmp21 (matrix metallopeptidase 21)
- Mapk7 (mitogen-activated protein kinase 7)
- 5430431A17Rik (RIKEN cDNA 5430431A17 gene)
- Pitx2 (paired-like homeodomain transcription factor 2)
- Fitm2 (fat storage-inducing transmembrane protein 2)
- Dnah5 (dynein, axonemal, heavy chain 5)
- Mmachc (methylmalonic aciduria cblC type, with homocystinuria)
- Tmem67 (transmembrane protein 67)
- Cfc1 (cryptic, EGF-CFC family member 1)
- Hhex (hematopoietically expressed homeobox)
- Baiap2 (brain-specific angiogenesis inhibitor 1-associated protein 2)
- Slit2 (slit guidance ligand 2)

Gene set: MP_DECREASED_HEART_RIGHT_VENTRICLE_SIZE
less than average size of the right ventricle compared to the average for a particular population
Exact source: MP:0003649
